fumarate metabolic process
Rattus norvegicus, Gene Ontology annotations

The chemical reactions and pathways involving fumarate, the anion of trans-1,2-ethenedicarboxylic acid, the diastereoisomer of maleate. It is a key intermediate in metabolism and is formed in the TCA cycle from succinate and converted into malate.

Identifier: GO:0006106
Synonyms: fumarate metabolism
Parent terms: is a dicarboxylic acid metabolic process
Aspect: biological process
Evidence codes: IBA biological aspect of ancestor; IEA electronic annotation; ISO sequence orthology; TAS traceable author statement

Genes annotated directly (1):
- Fh (fumarate hydratase): involved in, TAS PMID:2914923; IEA; IBA; ISO
